spermatogenic failure 98
Xenopus tropicalis, Alliance of Genome Resources disease annotations

A spermatogenic failure characterized by male infertility due to multiple morphologic abnormalities of the flagella or nonobstructive azoospermia that has material basis in homozygous or compound heterozygous mutation in the CFAP54 gene on chromosome 12q23.

Identifier: DOID:0070727
Synonyms: SPGF98
Parent terms: is a autosomal recessive disease; is a spermatogenic failure
Evidence codes: IEA electronic annotation

Associated genes (1):
- cfap54 (cilia and flagella associated protein 54): implicated via orthology, IEA based on CFAP54 (Hsa)
